Organism: Homo sapiens
Source: Harmonizome dataset TargetScan Predicted Nonconserved microRNA Targets
Set type: microRNA
Association: target gene-microRNA associations predicted using nonconserved miRNA seed sequences
Measurement: association by computational motif search

Genes (382):
ASB4, LRPAP1, SPICE1, SSX5, LPO, EPS15L1, CYREN, KDM5D, KLRK1, PFKM, KLRC4-KLRK1, S1PR3, GINS3, ARHGEF33, KLF6, MOAP1, CALB1, B3GALNT1, SACK1A, DNM1L, KRI1, RUFY2, LRRFIP1, CEP19, ACSM2A,
NFATC4, BTBD18, ARHGDIB, ZNF551, DPYD, THUMPD3, PLET1, MAP7D3, FAM162B, KLF4, FUCA2, ZSCAN9, LHCGR, GLRX5, PLPP5, PRKCQ, PTGIS, TM7SF3, P2RY14, NOP2, CHM, KCNK9, GBA3, HTR2A, MRPL17,
TMEM35A, PLN, ZSCAN22, TWIST2, SNAI1, UCP3, SIRPB1, MBLAC1, KMT5B, TMTC3, MED8, EME1, RAD9B, GSDMB, XYLT1, MAOA, OVOL2, CCDC85A, ZBTB9, ZNF285, ZNF16, UCN2, PPP1R8, LDAH, TMEM59L,
RASL12, AGTR1, TRIM21, NETO2, LIN28A, SF3B3, SDR9C7, STAB2, RECK, TEKT4P2, CHST3, ZNF844, NSD2, STMN1, ATG5, PXDC1, ZSWIM5, ZFP41, NR1I2, ISY1, RTL6, TMEM234, HOXA13, SWT1, ACE,
KRTAP10-7, PPARG, HIP1, CHD3, PAQR8, COMMD9, DGAT1, MID1, MFAP4, TMEM25, FBXO16, CARINH, OAZ2, PEX3, CDC23, GMIP, KCNJ8, TGFA, UBA5, CNTNAP4, SMCO1, RNASEL, DPH6, UBL4A, COL4A4,
ZNF530, PVR, CCL22, YDJC, HMGCS1, PRLR, KBTBD12, GP5, CFAP251, BCL6, CBX3, USP54, FKBP9, PRKCB, PRKCH, MPV17L2, PMF1, ZNF672, GPR156, EI24, SLC15A5, LELP1, FXYD2, LYST, CALCOCO2,
PNMA3, PROZ, ADGRF2P, TPCN2, TRMT61A, POU6F1, UACA, PTRH1, CDH13, METTL1, GNPDA1, FXYD6-FXYD2, NAIP, ACKR1, HGH1, DMAC2, SCUBE2, FAM167A, FOSL1, NLRC5, ALS2CL, SPEN, TSSC4, UBE2NL, SMIM24,
WFDC5, ABCC12, GPHB5, FOXJ2, BRAT1, PGD, TRIM62, SLX9, TUBA3C, PPIL2, NRP2, DOCK9, RBM28, CXCL10, MAPRE2, PRSS21, GJD3, NMUR1, ICOSLG, PAQR7, SNX9, FAM131B, WNT9B, SRC, BCCIP,
HCN3, MYOCD, POLR2J3, PUS7L, ENAM, GATA3, HNF4A, PAFAH2, ARMC5, C12orf57, BCO2, PLIN4, RAB4A, LIMD2, PLPBP, DAPK2, ESYT3, SLC35E2A, DBNDD1, CHST13, NDUFAF6, HLA-DQA1, TMEM130, KLK13, APLNR,
FUT5, NAT10, KCNC3, PLA2G2F, TMEM167A, LRRC46, MFSD12, FUT1, GRAPL, ING3, DSC3, MARCKS, ZNF628, THBD, IL21R, CYB5R5, SELPLG, MFN2, DPP9-AS1, LPAR2, BET1, FBXW10B, ZNF831, SFXN2, TSEN15,
ANKS1A, ASXL2, LYPD8, RNF182, RHOJ, SERPINB2, ELMO1, GBP5, HACE1, CDS2, TGS1, BBS1, LZTS2, MRPL10, KLHDC7A, FKBP1B, ULBP2, TPD52L3, DYNC1LI1, PSMD5, STRAP, PALLD, DNAJC16, PNPLA8, CHST10,
TIGD6, TEDDM1, TMEM141, COL26A1, ZNF821, RSPO1, INPP5B, FRA10AC1, MDFIC, IKBKE, KLRD1, ANKRD23, GARIN1B, TMEM79, UQCRQ, IL10RB, TNFSF14, CIAO1, CD99L2, BSPRY, NQO1, LPCAT1, HPSE, IGF2BP3, RASGEF1C,
HNF1A, SFT2D3, ECE1, FRK, RNPS1, OPN4, SCNN1G, UBN2, DAG1, PCBP4, RAD23B, CLIP3, HERC6, ZBTB42, ZNF324, FOXR2, DLX1, C10orf88, ARPIN, DKK1, PCSK7, TDRD6, C2CD2, F8, IFI35,
MYB, SYT15, CAPN9, WIPI2, TUFT1, MYO1C, PRMT2, CELF3, FAM234A, BORCS8, OLFML1, CYB561A3, STING1, GRK6, PTPRB, JAZF1, GPR107, ACTR8, XBP1, PLCB1, SNCA, UNC5A, SPRR2G, RNF170, CCR1,
GYPE, LPIN3, CXCR1, FAM120AOS, PSME1, DUSP4, DMRTC1, CLIC5, SLX4, GALNT10, ZHX2, SLITRK4, PYDC1, HMGN4, TUBB1, LGR4, LINC02915, METTL4, MS4A2, CDKL2, GLTP, FARP2, CFTR, SLC38A1, MRPL33,
GFAP, TATDN2, SPATA12, EPHA4, ZNF766, POLR2F, DMRTC1B

Set: hsa-miR-449a
Link: http://www.targetscan.org/cgi-bin/targetscan/vert_70/targetscan.cgi?mirg=hsa-miR-449a
